Organism: Mus musculus
Source: Gene Ontology annotations
Aspect: biological process
Evidence codes: IEA electronic annotation; ISO sequence orthology; ISS sequence or structural similarity

Genes annotated directly (4):
- Dkk3 (dickkopf WNT signaling pathway inhibitor 3): involved in, IEA; ISO
- Bmp2 (bone morphogenetic protein 2): involved in, IEA; ISO
- Bmp5 (bone morphogenetic protein 5): involved in, IEA; ISO
- Rest (RE1-silencing transcription factor): involved in, ISS; ISO; IEA

GO term: negative regulation of cortisol biosynthetic process
Any process that stops, prevents, or reduces the frequency, rate or extent of cortisol biosynthetic process.
Identifier: GO:2000065
Synonyms: negative regulation of cortisol biosynthesis; negative regulation of cortisol formation; negative regulation of cortisol synthesis
Parent terms: is a negative regulation of glucocorticoid biosynthetic process; is a negative regulation of alcohol biosynthetic process; is a regulation of cortisol biosynthetic process
Regulates: negatively regulates cortisol biosynthetic process
